# catecholaminergic polymorphic ventricular tachycardia 1

Organism: Rattus norvegicus
Source: Alliance of Genome Resources disease annotations
Evidence codes: IEA electronic annotation

A catecholaminergic polymorphic ventricular tachycardia that is characterized by autosomal dominant inheritance and has material basis in heterozygous mutation in the RYR2 gene on chromosome 1q43.

Associated genes (1):
- Ryr2 (ryanodine receptor 2): implicated via orthology, IEA based on RYR2 (Hsa), Ryr2 (Mmu)

Identifier: DOID:0060675
Synonyms: arrhythmogenic right ventricular cardiomyopathy 2; arrhythmogenic right ventricular cardiomyopathy type 2; arrhythmogenic right ventricular dysplasia 2; ARVC2; ARVD2; catecholaminergic polymorphic ventricular tachycardia 1, with or without atrial dysfunction and/or dilated cardiomyopathy
Parent terms: is a arrhythmogenic right ventricular cardiomyopathy; is a catecholaminergic polymorphic ventricular tachycardia; is a dilated cardiomyopathy
